# Frontal Bossing

Organism: Homo sapiens
Source: Harmonizome dataset DisGeNET Gene-Disease Associations
Set type: disease
Association: gene-disease associations curated from genetic association studies
Measurement: genetic association by data aggregation from genome-wide association and other genetic association studies

Bilateral bulging of the lateral frontal bone prominences with relative sparing of the midline. (Human Phenotype Ontology, HP_0002007)

Genes (319):
ABL1, ACAN, ACO2, ACOX1, ACTL6B, ADK, AIP, ALDH18A1, ALDH6A1, ALG9, ALPL, ALX4, AMACR, AMER1, ANKRD11, ANTXR1, APC, APC2, ARID1B, ARID2, ATAD3A, ATIC, ATP6V0A2, B3GAT3, B3GLCT,
B9D2, BGN, BMPR1A, BRAF, BRCA1, BRCA2, BRIP1, BRWD3, BUB1, BUB1B, BUB3, C12orf57, CAMKMT, CBL, CCDC22, CCDC8, CDKN1C, CEP57, CHD1, CHD3, CHRNA7, CHST3, CKAP2L, CLCN7, CNTNAP1,
CNTNAP2, COG4, COL10A1, COL11A1, COL1A1, COL1A2, COL2A1, CPLANE1, CREBBP, CRIPT, CRPPA, CSPP1, CTBP1, CTNS, CTSK, CUL7, CWC27, CYP27B1, CYP2R1, D2HGDH, DDR2, DDX59, DEAF1, DENND5A, DHCR24,
DICER1, DLX3, DSE, DVL1, DVL3, DYNC2H1, DYNC2I1, DYNC2I2, EBP, EDA, EDA2R, EDAR, EDARADD, EFNB1, EP300, EPB41, ERCC4, ERF, FAM149B1, FANCA, FANCB, FANCC, FANCD2, FANCE, FANCF,
FANCG, FANCI, FANCL, FANCM, FBN1, FBN2, FGFR1, FGFR2, FGFR3, FH, FLI1, FLII, FLNA, FLNB, FMR1, FUCA1, FZD2, GABRD, GATAD2B, GJA1, GJA5, GJA8, GK, GLB1, GLI3,
GMNN, GNE, GNS, GPC6, GPR101, GRIN1, GYPC, H3-3A, HBA1, HBA2, HBB, HDAC4, HDAC6, HERC1, HMGA2, HNRNPU, HOXD13, HRAS, HSD17B4, IDUA, IFT122, IFT140, IFT43, IFT52, IFT80,
IGF2, IKBKG, INPPL1, INTU, IQSEC2, ITCH, KATNIP, KCNAB2, KCNJ1, KDM1A, KIAA0586, KIAA0753, KIF22, KIF7, KLC4, KMT2A, KPTN, KRAS, KYNU, LBR, LEMD3, LETM1, LIFR, LRP4, LRP5,
MAD2L2, MAGEL2, MAN1B1, MAN2B1, MAP2K1, MAP2K2, MBD5, MBTPS2, MED12, MED13L, MID1, MITF, MMP2, MOCS1, MOCS2, MPDZ, MSX2, MTOR, NAA10, NCAPG2, NELFA, NEU1, NF1, NFIX, NFKBIA,
NID1, NLRC4, NLRP3, NONO, NPR2, NRAS, NRXN1, NSD1, NSD2, NXN, OBSL1, OCRL, OFD1, OPHN1, ORC1, P4HB, PAFAH1B1, PAK1, PALB2, PAM16, PCGF2, PDE6D, PDHA1, PEX5, PEX7,
PHEX, PIGL, PIGN, PIK3CA, PIK3R1, PIK3R2, PLA2G6, POLE, POLR1C, POLR1D, POLR3A, POLR3H, POR, POU1F1, PPM1B, PRDM16, PREPL, PRMT7, PTCH1, PTCH2, PTDSS1, PTEN, PTHLH, PTPA, PYCR1,
RAB39B, RAD51, RAD51C, RAI1, RECQL4, RERE, RFWD3, RNPC3, ROR2, RPS6KA3, RUNX2, SATB2, SCN1A, SCN8A, SEC23A, SEC24D, SETBP1, SETD2, SIK3, SIX2, SIX6, SKI, SKIC3, SLC26A2, SLC34A3,
SLC3A1, SLX4, SMOC1, SNX10, SON, SOST, SOX2, SOX5, SPECC1L, SPRTN, SPTA1, SPTB, STAG2, STAT3, SUFU, TBC1D24, TBCE, TBX15, TBX4, TCF12, TCF20, TCIRG1, TCOF1, TCTN3, TGFB1,
TMEM216, TONSL, TRIM37, TRIP11, TRIP13, TRPS1, TWIST1, UBE2T, UNC80, UPF3B, VDR, WASHC5, WDR19, WDR35, WNT5A, XRCC2, YWHAE, ZIC1, ZNF148

Link: https://www.disgenet.org/browser/0/1/0/C0221354
